# Cilengitide

Organism: Homo sapiens
Source: DSigDB
Evidence: ChEMBL activity

Targets (2):
- ITGAV (integrin subunit alpha V)
- ITGB3 (integrin subunit beta 3)
